vanillin biosynthetic process
Arabidopsis thaliana, Gene Ontology annotations

The chemical reactions and pathways resulting in the formation of vanillin, an aromatic hydrocarbon which occurs naturally in black vanilla bean pods.

Identifier: GO:0042189
Synonyms: vanillic aldehyde biosynthesis; vanillic aldehyde biosynthetic process; vanillin anabolism; vanillin biosynthesis; vanillin formation; vanillin synthesis
Parent terms: is a vanillin metabolic process; is a aldehyde biosynthetic process; is a phenol-containing compound biosynthetic process; is a ether biosynthetic process
Aspect: biological process
Evidence codes: IEA electronic annotation

Genes annotated directly (2):
- AT3G45310 (Cysteine proteinases superfamily protein): involved in, IEA
- ALP (aleurain-like protease): involved in, IEA
